microRNA set: Feingold syndrome
Species: Homo sapiens
Database: miEAA, MNDR precursor

microRNAs (5):
- hsa-mir-17
- hsa-mir-19a
- hsa-mir-19b-1
- hsa-mir-20a
- hsa-mir-92a-1
